Organism: Candida parapsilosis CDC317
Source: Gene Ontology annotations
Aspect: molecular function
Evidence codes: IEA electronic annotation

Genes annotated directly (1):
- ISC1 (inositol phosphosphingolipid phospholipase): enables, IEA

GO term: mannosyl-inositol phosphorylceramide phospholipase activity
Catalysis of the reaction: mannosyl-inositol phosphorylceramide + H2O = C26-phytoceramide + mannosylphosphorylinositol.
Identifier: GO:0052714
Parent terms: is a inositol phosphorylceramide phospholipase activity
